Set: Galactose metabolism
Species: Danio rerio
Database: FishEnrichr library KEGG 2019
Set type: genes taking part in a curated pathway

Genes (33):
akr1b1.2, b4galt1, b4galt1l, b4galt2, g6pc1a.1, g6pc1a.2, g6pc1b, g6pc3, gaa, gaa2, gale, galk1, galm, galt, ganc, gck, gla, glb1, hk1, hk2, hkdc1, lct, pfkla, pfklb, pfkma,
pfkmb, pfkpa, pfkpb, pgm1, pgm2, si, ugp2a, ugp2b
